Organism: Sulfolobus acidocaldarius DSM 639
Source: iModulonDB, dataset modulome
Method: independent component analysis of an RNA expression compendium
Expression variance explained: 12.18%

Member genes:
- Saci_0680 (SACI_RS03235): hypothetical protein
- Saci_1052 (SACI_RS05025): GYD domain-containing protein [Function unknown]
- Saci_1054 (SACI_RS05035): 4-Hydroxybutyrate-CoA synthetase (E10 alt) [Lipid transport and metabolism]
- glpK_3 (SACI_RS05050): FGGY-family carbohydrate kinase [Carbohydrate transport and metabolism]
- gbsA (SACI_RS05235): aldehyde dehydrogenase [Energy production and conversion]
- ydjE_1 (SACI_RS05415): MFS transporter [Inorganic ion transport and metabolism]
- stp (SACI_RS05635): MFS permease, MFS transporter [Carbohydrate transport and metabolism]
- abfR2 (SACI_RS05830): Lrs14 family biofilm regulator AbfR2 [Transcription]
- Saci_1692 (SACI_RS08080): cation transporter [Function unknown]
- thpS (SACI_RS08185): thermopsin [Function unknown]
- Saci_1723 (SACI_RS08230): hypothetical protein [Inorganic ion transport and metabolism]
- Saci_1744 (SACI_RS08335): DUF3311 domain-containing protein
- mctP_2 (SACI_RS08340): sodium:solute symporter [Amino acid transport and metabolism]
- soxE_1 (SACI_RS08350): sulfocyanin [Energy production and conversion]
- Saci_1753 (SACI_RS08380): hypothetical protein
- csbC_2 (SACI_RS08525): MFS transporter [Carbohydrate transport and metabolism]
- SACI_RS11705: hypothetical protein
- Saci_1855 (SACI_RS08910): DUF973 family protein
- Saci_1933 (SACI_RS09325): hypothetical protein
- Saci_2009 (SACI_RS09715): hypothetical protein
- ydjE_3 (SACI_RS10035): MFS transporter [Function unknown]
- Saci_2103 (SACI_RS10165): MarR family transcriptional regulator
- Saci_2104 (SACI_RS10170): hypothetical protein
- Saci_2124 (SACI_RS10270): amidohydrolase [Function unknown]
- Saci_2125 (SACI_RS10275): metal-sulfur cluster biosynthetic enzyme [Function unknown]
- fadD (SACI_RS10390): long-chain fatty acid--CoA ligase [Lipid transport and metabolism]
- Saci_2175 (SACI_RS10515): hypothetical protein
- Saci_2188 (SACI_RS10575): R2-like ligand-binding oxidase [Nucleotide transport and metabolism]
- lipM_4 (SACI_RS10665): lipoate--protein ligase family protein [Coenzyme transport and metabolism]
- Saci_2211 (SACI_RS10690): long-chain-fatty-acid--CoA ligase [Lipid transport and metabolism]
- Saci_2212 (SACI_RS10695): R2-like ligand-binding oxidase [Nucleotide transport and metabolism]
- mmgC_3 (SACI_RS10800): acyl-CoA dehydrogenase [Lipid transport and metabolism]
- acsA_5 (SACI_RS10805): Acyl-CoA synthetase/AMP-(fatty) acid ligase, AMP-binding protein [Lipid transport and metabolism]

iModulon: DARC iModulon
Function: Unknown Function
Category: Uncharacterized
